Organism: Homo sapiens
Source: Human Reference Atlas ASCT+B tables
Organ: spinal cord
References: https://doi.org/10.1016/j.neuron.2023.01.007

Gene markers (2):
ZFHX3, ISL1

Cell type: Medial Excitatory Neuron 4, spinal cord
Located in: lumbar spinal cord lateral horn
